GO term: rRNA 3'-end processing
Species: Bos taurus
Database: Gene Ontology annotations
Description: Any process involved in forming the mature 3' end of an rRNA molecule.
Identifier: GO:0031125
Synonyms: rRNA 3' end processing
Parent terms: is a rRNA processing; is a RNA 3'-end processing
Child terms with annotated genes: endonucleolytic cleavage to generate mature 3'-end of SSU-rRNA from (SSU-rRNA, 5.8S rRNA, LSU-rRNA) (3); exonucleolytic trimming to generate mature 3'-end of 5.8S rRNA from tricistronic rRNA transcript (SSU-rRNA, 5.8S rRNA, LSU-rRNA) (7)
Aspect: biological process
Evidence codes: IBA biological aspect of ancestor

Genes annotated directly (2):
- REXO1 (RNA exonuclease 1 homolog): involved in, IBA
- REXO5 (RNA exonuclease 5): involved in, IBA

Further genes annotated to more specific terms (10):
- A0A3Q1LZ14
- ERI2 (ERI1 exoribonuclease family member 2)
- ERI3 (ERI1 exoribonuclease family member 3)
- EXOSC10 (exosome component 10)
- EXOSC2 (exosome component 2)
- EXOSC3 (exosome component 3)
- EXOSC8 (exosome component 8)
- EXOSC9 (exosome component 9)
- F1MUM6
- RPS21 (ribosomal protein S21)
